Organism: Homo sapiens
Source: Enrichr library ARCHS4 Tissues
Set type: genes most highly and specifically expressed in a cell line or tissue across uniformly processed public RNA-seq samples
Resource: http://amp.pharm.mssm.edu/archs4

Genes (2315):
AADAC, AADACL4, ABCA12, ABCA13, ABCA3, ABCA4, ABCB10P4, ABCB11, ABCB5, ABCC11, ABCC12, ABCC13, ABCC4, ABCC9, ABCG4, ABHD12B, ABTB2, ACADL, ACBD7, ACOXL, ACP3, ACR, ACSL4, ACSL5, ACSM2A,
ACSM2B, ACSM5P1, ACTBL2, ACTL11P, ACTL7B, ADAD1, ADAM18, ADAM32, ADAM7, ADAM9, ADAMTS20, ADAMTS4, ADAMTS9, ADAMTSL3, ADAP1, ADCY10, ADCY8, ADCY9, ADGB, ADGRA1, ADGRD1, ADGRD2, ADGRF1, ADGRF2P, ADGRF4,
ADGRF5, ADGRF5P1, ADGRG4, ADGRG6, ADH4, ADIPOQ, ADIRF, ADORA2B, ADRA1A, ADRB2, AEN, AGBL1, AGBL4, AGER, AGR2, AGR3, AGTR2, AGXT, AGXT2, AHCYL2, AHR, AIRE, AJAP1, AJUBA, AK7,
AKNAD1, AKR1B10P2, AKR1B15, AKR1C1, AKR1C2, AKR1D1, ALDH1A3, ALDH3A1, ALDH3B2, ALG1L2, ALK, ALLC, ALOX12P1, ALOX12P2, ALOX15B, ALOX15P2, ALOXE3, ALPL, ALS2CL, ALX4, AMDHD1, AMOTL2, AMY1A, ANKEF1, ANKFN1,
ANKRD1, ANKRD18DP, ANKRD20A19P, ANKRD20A3P, ANKRD20A4P, ANKRD20A5P, ANKRD20A8P, ANKRD26P1, ANKRD30A, ANKRD30B, ANKRD30BL, ANKRD30BP2, ANKRD33, ANKRD62, ANKRD66, ANO2, ANOS1, ANP32D, ANTXRL, ANXA13, ANXA3, ANXA8, ANXA8L1, AP1M2, AP1S3,
APOC2, APOH, AQP12B, AQP2, AQP3, AQP4, AQP5, AQP6, AQP7, ARAP2, ARC, AREG, ARFGEF3, ARHGAP20, ARHGAP22, ARHGAP23P1, ARHGAP42P2, ARHGAP42P4, ARHGAP42P5, ARHGAP44, ARHGAP8, ARHGEF16, ARHGEF28, ARHGEF34P, ARHGEF35,
ARHGEF38, ARHGEF5, ARL14, ARL14EPL, ARL5B, ARL5C, ARMC3, ARSH, ARSJ, ASB10, ASB11, ASB3, ASB4, ASCL4, ASIC5, ASPG, ASS1, ASTN2, ATF3, ATP10B, ATP12A, ATP13A4, ATP13A5, ATP1A4, ATP2C2,
ATP4A, ATP4B, ATP5F1AP10, ATP5MGL, ATP8B1, ATP9B, ATXN3, AVPR1B, AXDND1, AZGP1, B3GNT3, B3GNT6, B3GNT7, B4GALNT2, B4GALNT3, BAGE2, BAHD1, BAIAP2L1, BARHL1, BARX2, BBC3, BBS5, BCAR1, BCL2L12P1, BCL9P1,
BEGAIN, BEND7, BEST3, BHLHA15, BHLHA9, BHLHE23, BICDL2, BIN2P2, BIRC3, BLK, BLOC1S6, BMAL2, BMP2, BMP3, BMS1P17, BOD1L2, BOK, BORCS8, BPGM, BPIFA3, BPIFA4P, BPIFB1, BPIFB2, BPIFB3, BPIFB4,
BPIFC, BRD7P1, BRD7P5, BRDT, BSPRY, BTBD19, BTC, BTG3, C13orf42, C1orf116, C1QTNF8, C1QTNF9, C1R, C2, C3, C3P1, C4A, C4BPA, C4BPB, C8B, C8orf34, CA13, CA5A, CA8, CABP1,
CACHD1, CACNA1B, CACNA1D, CACNA1E, CACNA1I, CACNA1S, CACYBPP3, CADPS2, CALB1, CALML3, CAMSAP3, CAPN13, CAPN2, CAPN8, CAPN9, CARD10, CASP16P, CASZ1, CATSPER4, CAV1, CAV2, CAVIN1, CBLC, CBLIF, CBY2,
CCDC122, CCDC125, CCDC13, CCDC140, CCDC141, CCDC144NL, CCDC148, CCDC158, CCDC166, CCDC178, CCDC185, CCDC187, CCDC27, CCDC33, CCDC60, CCDC63, CCKAR, CCL15, CCL16, CCL18, CCL2, CCL20, CCN1, CCNB3P1, CCND1,
CCRL2, CCSER1, CCT6B, CCT8L2, CD163, CD274, CD2AP, CD40, CD55, CD5L, CD83, CD9, CDC14C, CDC27P1, CDC27P3, CDC42BPG, CDC42EP1, CDC50B, CDC50CP, CDCP1, CDCP2, CDH1, CDH12, CDH16, CDH18,
CDH22, CDH3, CDH8, CDHR4, CDK2AP2P2, CDK4P1, CDKL1, CDKL2, CDKN1A, CDKN2B, CDRT15L2, CDS1, CEACAM22P, CEACAM5, CEACAM6, CEACAM8, CEACAMP10, CEBPA, CEBPD, CECR7, CELP, CEP170B, CERS3, CES1, CES3,
CES5A, CFAP221, CFAP43, CFAP46, CFAP47, CFAP54, CFAP61, CFAP65, CFAP74, CFAP92, CFAP99, CFB, CFHR1, CFHR5, CFI, CFLAR, CFTR, CGB3, CGB7, CGN, CGNL1, CHAC1, CHAT, CHEK2P2, CHI3L2,
CHIA, CHIAP2, CHIAP3, CHMP4C, CHP2, CHRDL2, CHRNA2, CHRNA4, CHRND, CICP11, CICP13, CICP17, CICP20, CICP26, CICP4, CICP8, CIMAP1A, CLCA3P, CLCF1, CLCN1, CLDN1, CLDN12, CLDN16, CLDN18, CLDN19,
CLDN23, CLDN3, CLDN4, CLDN7, CLEC18C, CLEC4M, CLIC2, CLIC5, CLIC6, CLUHP10, CLUHP4, CLXN, CMAHP, CMTM4, CNKSR1, CNNM1, CNOT12, CNTNAP3B, CNTNAP5, COBL, COBLL1, COL12A1, COL17A1, COL20A1, COL22A1,
COL28A1, COL4A3, COL4A4, COL6A4P1, COL6A5, COX6B2, CP, CPAMD8, CPB2, CPHL1P, CPM, CPN2, CPNE6, CRB3, CROCC2, CROCCP1, CRTAC1, CRX, CRYBG3, CRYGN, CSF1, CSF2, CSF3, CSMD1, CSRNP1,
CT47A12, CT62, CTAGE1, CTAGE10P, CTAGE13P, CTAGE16P, CTAGE4, CTH, CTNNAL1, CTRC, CTSE, CTSH, CUBNP2, CUBNP3, CWH43, CXADRP2, CXCL1, CXCL16, CXCL17, CXCL2, CXCL3, CXCL5, CXCL6, CXCL8, CYLC2,
CYP11A1, CYP11B1, CYP17A1, CYP19A1, CYP1A1, CYP1B1, CYP24A1, CYP26C1, CYP2A13, CYP2A6, CYP2A7, CYP2AB1P, CYP2B7P, CYP2C9, CYP2E1, CYP2F1, CYP2G1P, CYP2W1, CYP3A5, CYP4A11, CYP4A22, CYP4B1, CYP4F11, CYP4F23P, CYP4F30P,
CYP4F8, CYP4Z1, CYSLTR1, DACT2, DAND5, DAPK3, DAW1, DBX1, DBX2, DCAF4L2, DCAF8L2, DCBLD2, DCDC1, DCDC2, DCDC2C, DCSTAMP, DCT, DDX10P2, DDX11L1, DDX11L9, DDX18P6, DDX4, DDX43, DDX43P1, DEFB108B,
DENND2C, DEUP1, DLGAP2, DLGAP3, DLL4, DLX3, DMBT1, DMBT1L1, DMKN, DMP1, DMRT1, DMRT2, DMRTA1, DMRTC2, DNAAF4, DNAH10, DNAH11, DNAH12, DNAH2, DNAH3, DNAH5, DNAH6, DNAH8, DNAH9, DNAI1,
DNAJA1P4, DNAJB8, DNAJB9, DNAJC5B, DNM1P31, DNM1P34, DNM1P46, DNM1P47, DNM1P51, DOCK11P1, DOCK9, DPPA2P4, DPY19L1, DPY19L2P2, DRC1, DRC11L, DRD2, DRD3, DRD5, DRD5P1, DRD5P2, DRGX, DSC2, DSCAML1, DSG1,
DSG2, DSG3, DSG4, DSPP, DTHD1, DUOX1, DUOX2, DUOXA1, DUOXA2, DUSP14, DUSP15, DUSP16, DUSP5, DUSP8, DUSP8P2, DUX4L26, DUX4L34, DUX4L35, DUX4L46, DUX4L9, DVL1, DYDC1, DYNAP, DYRK3, E2F3P2,
ECEL1P2, ECHDC3, EDDM3B, EDIL3, EDN1, EDN2, EDNRB, EFNA1, EGFR, EGR3, EHF, EID3, EIF2AK3, EIF4BP4, EIF4E1B, ELAPOR2, ELF3, ELF5, ELOA2, ELOA3P, ELOCP33, ELOVL7, EMP1, EMX1, ENAM,
ENPP7, ENTHD1, ENTREP1, EPB41L4A, EPB41L4B, EPCAM, EPDR1, EPGN, EPHA2, EPHA3, EPHA6, EPHA8, EPHB2, EPPIN, EPPK1, EPS8, EPS8L1, EPS8L2, ERICH2, ERICH3, ERICH6B, ERN1, ERRFI1, ERVV-1, ERVV-2,
ERVW-1, ESAM, ESPNL, ESPNP, ESRP1, ESRP2, ESRRA, ESYT3, EVA1A, EVA1C, EVPL, EVPLL, EVX1, EVX2, EXD1, EXPH5, EYS, F11, F11R, FABP4, FAM106A, FAM110C, FAM135A, FAM135B, FAM169BP,
FAM170A, FAM178B, FAM181B, FAM182B, FAM184A, FAM197Y3, FAM197Y6, FAM197Y8, FAM197Y9, FAM201B, FAM20A, FAM216B, FAM221A, FAM221B, FAM228B, FAM27D1, FAM27E3, FAM47C, FAM74A4, FAM8A6P, FAM90A12, FAM90A17, FAM90A24, FAM90A2P, FAM9A,
FAM9B, FANCD2OS, FAR2P1, FAR2P3, FAR2P4, FAS, FBN3, FBXO15, FBXO32, FBXW10, FCAMR, FCRL4, FEM1AP2, FEM1AP4, FEM1C, FER1L6, FERMT1, FGD5P1, FGF22, FGF4, FGF5, FGFBP1, FGFR2, FGG, FHAD1,
FHDC1, FHIP1A, FKBP4P6, FLACC1, FLRT3, FMNL2, FMO2, FMO9P, FOLR1, FOSL1, FOXA1, FOXA2, FOXB2, FOXD4L3, FOXD4L5, FOXE1, FOXE3, FOXI1, FOXI2, FOXJ1, FOXN1, FOXN4, FOXQ1, FPR2, FREM2,
FREM3, FRG2B, FRK, FRMD1, FRMPD1, FRMPD2, FSIP2, FSTL3, FSTL4, FTLP6, FTO, FUT3, FUT6, FXYD3, FZD6, FZD8, G0S2, GAB2, GAB4, GABRA2, GABRA4, GABRA6, GABRB2, GABRG3, GABRP,
GABRR1, GABRR3, GAD2, GADD45A, GADD45B, GADD45G, GADL1, GAGE1, GAGE2E, GALNT18, GALNT3, GALNT5, GALNT9, GALNTL6, GALR1, GALR3, GAREM1, GARIN3, GARIN5B, GAS2L1P2, GAS2L2, GATA4, GATA6, GBX1, GCKR,
GCLM, GCM2, GCNT2, GCSAM, GDF15, GDPD4, GEM, GFPT1, GFRA4, GFRAL, GFY, GGT2P, GGT3P, GGTLC1, GHRHR, GJA1, GJB2, GJB3, GJB4, GK, GKN2, GLDCP1, GLIPR1L2, GLIS3, GLP2R,
GLRA3, GLS, GML, GMNC, GNAT1, GNG12, GNGT1, GNL2P1, GNRHR2, GOLGA2P1, GOLGA2P7, GOLGA2P9, GOLGA6A, GOLGA6C, GOLGA6D, GOLGA6L1, GOLGA6L2, GOLGA6L22, GOLGA6L6, GOLGA6L7, GOLGA8CP, GOLGA8DP, GOLGA8EP, GOLGA8F, GOLGA8G,
GOLGA8IP, GOLGA8K, GOLGA8R, GOLGA8UP, GOLT1A, GPAT3, GPC5, GPR101, GPR139, GPR149, GPR160, GPR179, GPR26, GPR32, GPR78, GPR82, GPRASP3P1, GPRC5A, GPRC5C, GPRC6A, GPRIN2, GPX5, GPX6, GRAMD2A, GRAMD4P3,
GRAMD4P7, GRB7, GRHL2, GRHL3, GRID2IP, GRIK4, GRIN2B, GRK1, GRK7, GRM1, GRM2, GRM4, GRM5, GRM7, GRM8, GSG1, GSG1L, GSR, GSX2, GTF2IP11, GTF2IP13, GUCY2D, GUCY2EP, GUCY2GP, GXYLT1P4,
GYG2P1, H1-2, H1-4, H2AC18, H2AC20, H2BC18, H2BC5, H4C11, H4C16, H4C2, HAP1, HAS3, HBEGF, HCN4, HDGFL1, HERC2P4, HERC2P5, HERC2P8, HES2, HES4, HHIPL2, HHLA1, HHLA2, HKDC1, HLA-DQA1,
HLA-V, HMCN2, HMGB1P17, HMGB4, HMOX1, HMX1, HMX2, HMX3, HNRNPA1P40, HNRNPA1P54, HNRNPA3P13, HNRNPA3P16, HNRNPA3P4, HNRNPA3P5, HOOK1, HOPX, HOXB1, HOXB13, HOXC12, HOXD1, HRG, HRNR, HS3ST6, HSD17B6, HSFY2,
HSPA1A, HSPA1B, HSPA6, HSPA7, HSPB8, HSPD1P3, HTN1, HTN3, HTR1E, HTR3E, HTR4, HTR6, HYAL1, HYDIN, HYDIN2, ICAM1, ICAM4, ICAM5, IER3, IER5, IFNL4, IFNLR1, IGFL4, IGFN1, IGKV1OR1-1,
IGKV1OR2-118, IGSF3, IGSF5, IGSF9, IHO1, IL11, IL13, IL17REL, IL1A, IL1R1, IL1RN, IL20, IL20RA, IL22RA2, IL23A, IL23R, IL25, IL36B, IL36R, IL6, IL6R, IL6STP1, IL7, INAVA, INGX,
INSM2, INSRR, INTU, IQANK1, IQCF3, IQCJ, IQUB, IRAK2, IRF5P1, IRF6, IRGC, IRX1, IRX2, IRX3, IRX4, IRX5, IRX6, ISM2, ITGA2, ITGA3, ITGAD, ITGB6, ITIH6, ITPKC, ITPR3,
ITPRID1, IZUMO1, IZUMO2, JUN, KAAG1, KANK3, KASH5, KCNA1, KCNA10, KCNA4, KCNB1, KCNC1, KCNE4, KCNG1, KCNG3, KCNG4, KCNH4, KCNH5, KCNJ5, KCNJ6, KCNK1, KCNK4, KCNK5, KCNN2, KCNQ3,
KCNS3, KCNT1, KCNU1, KCTD11, KCTD14, KCTD19, KDF1, KDM4E, KHDRBS3, KHSRPP1, KIAA0319, KIAA1210, KIAA1217, KIAA1328, KIAA2012, KIFC3, KIR2DL4, KIR3DL3, KIR3DP1, KIR3DX1, KITLG, KLF14, KLF17, KLF5, KLHL29,
KLHL33, KLK10, KLK12, KLK14, KLK15, KLK2, KLK3, KLK4, KLRD1, KNCN, KNDC1, KNOP1P5, KPNA5, KPNA7, KPRP, KRT13, KRT15, KRT16, KRT16P1, KRT16P2, KRT16P3, KRT16P6, KRT17, KRT17P1, KRT17P4,
KRT18, KRT18P55, KRT19, KRT223P, KRT23, KRT24, KRT26, KRT3, KRT32, KRT38, KRT39, KRT4, KRT40, KRT42P, KRT5, KRT6A, KRT7, KRT71, KRT74, KRT75, KRT77, KRT78, KRT8, KRT80, KRT83,
KRT84, KRT85, KRT87P, KRT9, KRTAP10-2, KRTAP21-1, KRTAP3-1, KRTAP4-16, KYNU, KYNUP3, L3MBTL4, LAD1, LAMA3, LAMB3, LAMB4, LAMC2, LAMP3, LARP1BP1, LBX1, LCN2, LCN9, LCT, LDC1P, LDHAL6CP, LDHBP1,
LDLR, LGALS3, LGR6, LHCGR, LHX3, LHX8, LHX9, LIF, LIFR, LILRP2, LIPF, LIPH, LIPJ, LLGL2, LMAN1L, LMNTD1, LMO3, LMO7, LMX1A, LMX1B, LNX2, LONRF2P1, LONRF3, LOXHD1, LPA,
LPAL2, LPCAT1, LPL, LPO, LRATD2, LRIG3, LRIT2, LRMDA, LRP1B, LRP2, LRP6, LRRC36, LRRC37A7P, LRRC37A9P, LRRC53, LRRC71, LRRC74A, LRRC77P, LRRC8E, LRRD1, LRRK1, LRRK2, LRRN4, LRRTM4, LRTM2,
LRTM3, LSAMP, LSR, LTBR, LTF, LURAP1L, LVRN, LYZL6, MAB21L3, MAB21L4, MACC1, MACROD2, MAFF, MAFK, MAGEB10, MAGEC1, MAJIN, MAL2, MALL, MALRD1, MAP1LC3C, MAP3K15, MAP3K19, MAP3K9, MAP7,
MAPK6P2, MAPK6P4, MARCHF10, MARCO, MAS1, MATCAP2, MATN1, MATN4, MC2R, MCIDAS, MDFI, MDH1B, ME1, MECOM, MED15P9, MED9, MEIOSIN, MET, METTL21A, MFAP1P1, MFRP, MFSD2A, MGAM2, MGAT4C, MGAT4D,
MGLL, MGST1, MICAL2, MID2, MIPOL1, MISP, MITF, MLNR, MLPH, MMP1, MMP10, MMP13, MMP15, MMP20, MMP7, MNX1, MOG, MORC1, MORC4, MOXD2P, MPP3, MPP4, MPZL2, MPZL3, MREG,
MRGPRX2, MRGPRX3, MROH2A, MROH2B, MROH3P, MROH5, MROH7, MROH9, MRPS17P1, MS4A15, MS4A4E, MSLN, MSLNL, MSMB, MST1L, MST1R, MT1E, MT1G, MT1X, MTATP6P17, MTATP6P24, MTATP6P3, MTCO1P1, MTCO1P4, MTCO1P46,
MTCO1P48, MTCO1P8, MTCO3P39, MTCO3P44, MTCYBP19, MTCYBP24, MTCYBP28, MTCYBP7, MTND1P2, MTND1P27, MTND1P36, MTND2P12, MTND2P13, MTND2P21, MTND2P23, MTND2P26, MTND3P22, MTND4P34, MTND5P13, MTND5P14, MTND5P16, MTND5P19, MTND5P24, MTND5P27, MTND5P30,
MTND5P32, MTND5P33, MTND5P35, MTND5P6, MTND5P8, MTND5P9, MTND6P5, MTND6P9, MTNR1B, MTUS1, MUC1, MUC12, MUC15, MUC16, MUC17, MUC2, MUC21, MUC22, MUC3A, MUC4, MUC5AC, MUC5B, MUC6, MUC7, MUCL3,
MYH1, MYH13, MYH14, MYH15, MYH16, MYH3, MYH4, MYH6, MYH8, MYLK3, MYO16, MYO18B, MYO1B, MYO1D, MYO5B, MYO5BP1, MYO5BP2, MYO5C, MYOCD, MYOF, NAA11, NAMPT, NAMPTP1, NANOGNBP2, NANOS2,
NAPSA, NAV3, NBEAP1, NBPF22P, NBPF4, NCEH1, NCMAP, NCOA7, NCR2, NDNF, NDP, NEBL, NECTIN4, NEDD4, NEDD9, NEFHP1, NEK4P2, NF1P9, NFKBIA, NFKBIZ, NIBAN2, NIFKP4, NIPAL1, NKPD1, NKX1-2,
NKX2-1, NKX2-4, NKX2-8, NKX3-2, NKX6-3, NLRP4, NLRP5, NLRP9, NMUR2, NOL8P1, NOPCHAP1, NOS2P3, NOX3, NOX5, NPAP1, NPAP1P3, NPAP1P4, NPBWR1, NPBWR2, NPHS1, NPM1P40, NPNT, NPR1, NPSR1, NR0B2,
NR1D1, NR1D2, NR2E1, NR3C2, NR5A1, NRAP, NRG1, NRK, NRN1, NRSN1, NTN3, NUP210L, NUPR1, NUTM1, NUTM2B, NUTM2F, NUTM2HP, NWD1, NWD2, NXF2B, NXF4, NXPE1, NYAP2, NYX, OACYLP,
OBP2A, OCLN, ODAD1, ODF4, OFCC1, OFD1P6Y, OLA1P3, OLAH, OLR1, ONECUT1, ONECUT2, ONECUT3, OPHN1, OPN4, OPN5, OPRM1, OPTC, OR11A1, OR11H4, OR12D3, OR13C5, OR1B1, OR1J4, OR1L3, OR1Q1,
OR2H1, OR2L3, OR2T3, OR2T33, OR4A14P, OR4D1, OR4F13P, OR4F3, OR4N2, OR51AB1P, OR51E1, OR51Q1, OR52B2, OR52B4, OR52M2P, OR5B2, OR6R1P, OR7A17, OR7A5, OR7E117P, OR7E21P, OR7E36P, OR7E94P, ORC4, ORM1,
OSGIN1, OSGIN2, OSMR, OTOA, OTOF, OTOG, OTOL1, OTOP2, OTOP3, OTOR, OTP, OVOL1, OVOL2, P2RX2, P3H2, PABIR3, PABPC1P8, PACSIN3, PADI1, PAH, PAICSP6, PANX3, PARD3, PARD6B, PARM1,
PARP15, PASD1, PATE1, PATE2, PATE3, PATE4, PATJ, PAWR, PAX1, PAX2, PAX7, PAX9, PBOV1, PCDH1, PCDH11Y, PCDH15, PCDH20, PCDH8P1, PCDHA4, PCDHA9, PCDHAC1, PCDHAC2, PCDHB17P, PCED1CP, PCSK5,
PCSK9, PDE10A, PDILT, PDX1, PDZD9, PDZK1IP1, PDZPH1P, PEBP4, PEG10, PELI1, PERP, PGA4, PGAM5P1, PGBP, PGC, PGLYRP3, PGLYRP4, PGM5P2, PGR, PHF2P2, PHKG1P2, PHLDA2, PHOX2A, PHOX2B, PI3,
PID1, PIGA, PIGR, PIK3C2G, PIM3, PIP5K1B, PIPSL, PIRT, PITPNM3, PIWIL1, PIWIL3, PKD1L1, PKDREJ, PKHD1, PKHD1L1, PKNOX2, PKP1, PKP3, PLA2G1B, PLA2G2D, PLA2G2F, PLA2G3, PLA2G4A, PLA2G4E, PLA2G4F,
PLA2G7, PLAU, PLAUR, PLCG2, PLCXD3, PLCZ1, PLEK2, PLEKHG4, PLEKHS1, PLIN2, PLK2, PLLP, PLS1, PMCHL1, PNLIPRP1, PNLIPRP3, PNP, POF1B, POM121L2, POM121L7P, PON3, POPDC3, POTEB3, POTEC, POTEG,
POTEI, POU2AF1, POU2F3, POU4F2, POU6F2, PPEF2, PPIAL4G, PPL, PPP1R14C, PPP1R15A, PPP1R1C, PPP1R9A, PPP3R2, PRAMEF19, PRB1, PRB2, PRB4, PRDM13, PRDM16, PRDM6, PRDM7, PRDM9, PRG3, PRKAR1AP1, PRKCZ,
PRKD1, PRLHR, PRODH, PROP1, PRORY, PROSER2, PRR23C, PRR23D1, PRR23D2, PRR35, PRR9, PRRG4, PRSS22, PRSS27, PRSS56, PRSS58, PRSS8, PRTG, PSAPL1, PSG1, PSG2, PSG3, PSG4, PSG6, PSG7,
PSG8, PSG9, PSKH2, PSMB11, PSMD10P2, PSORS1C1, PTCH2, PTF1A, PTGS2, PTH2R, PTK6, PTPN3, PTPRK, PTPRQ, PTPRU, PVALEF, PVR, PWWP2AP1, PXDC1, QRFPR, QSOX1, R3HDM2P1, RAB11FIP1, RAB11FIP5, RAB17,
RAB25, RAB27B, RAB32, RAB38, RAB6C-AS1, RAD17P1, RAD23BP3, RAPGEF3, RAPGEF5, RASD1, RASEF, RASGRP3, RASL10B, RASSF8, RASSF9, RAX, RBM17P2, RBM46, RBM47, RBMXL2, RBMXL3, RBPJL, RCN1P1, RD3, RDH10,
REL, RELL1, RESP18, REXO1L1P, RGR, RGS22, RGS8, RGSL1, RHO, RHOV, RIMBP3, RIMBP3C, RIMS1, RIPK4, RNASE1, RNASE10, RNASE13, RND1, RNF128, RNF133, RNF144B, RNF148, RNF169, RNF17, RNF180,
RNF183, RNF223, RNF225, RNF39, ROCK1P1, ROPN1, ROPN1B, ROR1, RORB, ROS1, RP1L1, RPAP2, RPL23AP66, RPL29P25, RPL3L, RPS6KA5, RPTN, RRAD, RRAS2, RRP12, RSAD2, RSPH10B, RSPH6A, RSU1P2, RXFP3,
RYR1, RYR2, S100A11P1, S100A16, S100A2, S100A7A, S100A9, S100P, SACK1A, SACK1B, SACK1C, SACK1G, SACK1H, SALL4P7, SAMD5, SAMD7, SAPCD2P3, SAT1, SBF1P1, SBK2, SCAND3, SCARF1, SCART1, SCEL, SCGB1A1,
SCGB3A1, SCGB3A2, SCN10A, SCN11A, SCN2B, SCN4A, SCN5A, SCNN1A, SCNN1B, SCNN1G, SCTR, SDC1, SDC4, SDCBP2, SDR16C5, SDR42E2, SEL1L2, SEL1L3, SELE, SEMA3B, SEMA6B, SEMG2, SERPINA1, SERPINA12, SERPINA9,
SERPINB13, SERPINB2, SERPINB3, SERPINB4, SERPINB7, SERTAD4BP, SESN2, SFN, SFT2D2, SFTA2, SFTA3, SFTPA1, SFTPA2, SFTPB, SFTPC, SFTPD, SGMS1, SGMS2, SGPP2, SH2D3A, SH2D4A, SH2D4B, SH2D5, SH3D19, SH3RF2,
SHANK1, SHANK2, SHB, SHC1P2, SHC4, SHCBP1L, SHISA7, SHISA8, SHISA9, SHROOM3, SHROOM4, SIX4, SIX6, SKINT1L, SKOR2, SLC12A1, SLC12A3, SLC13A5, SLC14A2, SLC15A5, SLC17A2, SLC18A1, SLC19A2, SLC1A5, SLC22A12,
SLC22A13, SLC22A14, SLC22A2, SLC22A20P, SLC22A24, SLC22A3, SLC22A31, SLC22A6, SLC22A7, SLC22A8, SLC25A24P1, SLC25A31, SLC25A3P1, SLC25A6P5, SLC26A4, SLC26A8, SLC26A9, SLC28A2, SLC34A1, SLC34A2, SLC35E3, SLC35F4, SLC35G3, SLC36A2, SLC36A3,
SLC38A6, SLC38A9, SLC39A8, SLC41A2, SLC43A3, SLC44A3-AS1, SLC44A4, SLC47A1P1, SLC4A4, SLC4A9, SLC5A12, SLC5A7, SLC5A8, SLC6A10P, SLC6A14, SLC6A17, SLC6A18, SLC6A2, SLC6A20, SLC6A3, SLC6A5, SLC6A6, SLC6A6P1, SLC7A11, SLC7A13,
SLC7A2, SLC9A2, SLC9A3P3, SLC9A4, SLC9C1, SLC9C2, SLCO6A1, SLPI, SMARCE1P2, SMG1P7, SMIM21, SMIM31, SMPD4P2, SMURF1, SNTN, SNX18P12, SNX18P23, SNX18P25, SNX18P3, SNX25, SNX33, SOCS3, SOD2, SOD3, SOST,
SOWAHB, SP5, SP7, SP9, SPAG1, SPAG17, SPAG6, SPAM1, SPANXN1, SPATA19, SPATA21, SPATA2P1, SPATA31A6, SPATA31A7, SPATA31B1P, SPATA31C1, SPATA31D3, SPATA31D5P, SPATA31E1, SPATA31F1, SPATA31F2P, SPDEF, SPECC1L-ADORA2A, SPINK1, SPINK5,
SPINK9, SPINT1, SPIRE1, SPMAP2, SPNS2, SPR, SPRR2A, SPRY2, SPSB1, SPTA1, SQOR, SQSTM1, SRD5A2, SRMS, SRRM4, SRXN1, SSPOP, SSTR4, SSTR5, SSX13P, SSX2B, SSX3, SSX6P, ST14, STAB2,
STAP2, STARD13, STEAP4, STK32A, STK33, STOML3, STPG2, STUM, STX11, STX19, STX3, STYK1, SUCLG2P4, SULT1B1, SULT1C3, SULT1C5P, SUSD2, SV2C, SVOPL, SYCP1, SYDE2, SYT15, SYT8, SYTL2, SYTL3,
TAC4, TACSTD2, TAF4B, TARM1, TAS2R41, TBATA, TBC1D2, TBC1D28, TBC1D29P, TBC1D30, TBC1D3P5, TBC1D8B, TBPL2, TBXT, TC2N, TCAM1P, TCF21, TCF3P1, TCHH, TCIM, TCP10L2, TCP10L3, TCP11, TCP11L2, TDRD10,
TDRD5, TDRP, TEAD1, TEAD4, TEDDM1, TEKT1, TENT5B, TERB1, TERT, TEX35, TFAP2A, TFAP2B, TFAP2D, TFCP2L1, TFPI, TFPI2, TGFA, TGFB2, TH, THAP12P5, THSD7B, TIPARP, TJP2, TJP3, TLCD4,
TLK1P1, TLR12P, TLR2, TLR3, TLX1, TLX2, TLX3, TM4SF1, TM4SF19, TMBIM7P, TMC1, TMC4, TMC5, TMC7, TMCO2, TMCO5A, TMCO5B, TMEM105, TMEM114, TMEM125, TMEM163, TMEM182, TMEM212, TMEM247, TMEM265,
TMEM45A, TMEM45B, TMEM51, TMEM52B, TMEM63B, TMEM78, TMEM95, TMPRSS11A, TMPRSS12, TMPRSS13, TMPRSS15, TMPRSS2, TMPRSS3, TMPRSS7, TNC, TNFAIP3, TNFRSF10A, TNFRSF10B, TNFRSF11A, TNFRSF12A, TNFRSF21, TNFSF15, TNFSF18, TNFSF9, TNIP3,
TNN, TNP2, TNR, TNRC18P1, TNRC18P2, TNRC18P3, TOGARAM2, TOM1L1, TOPAZ1, TOPORSLP, TOR1AIP2, TOR4A, TP53TG3B, TP63, TPBG, TPH2, TPM3P2, TPM4P1, TPRX1, TPRXL, TPTE, TPTE2P2, TREM1, TRIB1, TRIB3,
TRIM16, TRIM16L, TRIM29, TRIM43, TRIM47, TRIM49D1, TRIM51, TRIM53BP, TRIM64B, TRIM67, TRIM71, TRIM72, TRIM80P, TRIML1, TRPC6P1, TRPC7, TRPM1, TRPM5, TRPM8, TRPV5, TRPV6, TSGA13, TSLP, TSPAN1, TSPAN13,
TSPAN15, TSPAN19, TTBK1, TTC29, TTC34, TTC39A, TTC6, TTC9, TTLL10, TTLL6, TTLL8, TTLL9, TUBB8, TUFT1, TXNDC2, TXNDC8, TXNRD1, UBE2Q2P10, UBTFL8, UGCG, UGDH, UGT1A6, UGT2A1, UGT2B15, UGT3A1,
UGT8, ULBP3, UMODL1, UNC80, UPF3AP1, UROC1, USH1G, USH2A, USP12, USP17L11, USP17L2, USP17L7, USP38, USP43, USP44, USP53, USP8P1, UTS2B, VASN, VAX1, VEPH1, VGLL2, VN1R46P, VSIG1, VSIG2,
VSX2, VTCN1, VWA1, VWA2, VWA3A, VWA3B, VWA5B1, VWC2, WASF5P, WDPCP, WDR31, WDR64, WDR72, WDR74, WDR87, WDR97, WFDC1, WFDC11, WFDC13, WFDC2, WFDC3, WFDC6, WFDC8, WIF1, WIZP1,
WNK4, WNT3A, WNT7B, WNT9A, WT1, WTIP, WWC1, WWC2, WWP1P1, XAGE1B, XAGE2, XAGE5, XIRP2, XKR4, XKR7, XKR9, XPO6P1, YAP1, YBX1P5, YES1, YOD1, YTHDF1P1, ZAN, ZAR1, ZBTB10,
ZBTB45P2, ZBTB7C, ZBTB8B, ZC3H11D, ZC3H12A, ZC3H12C, ZDHHC9, ZFHX3, ZFP2, ZFPM2, ZFY, ZIC4, ZMYND15, ZNF157, ZNF165, ZNF26, ZNF285CP, ZNF354B, ZNF385B, ZNF402P, ZNF454, ZNF460, ZNF541, ZNF556, ZNF648,
ZNF670-ZNF695, ZNF705G, ZNF716, ZNF787, ZNF804B, ZNF90P3, ZNF965P, ZNRF3, ZP2, ZPLD1, ZPR1, ZSCAN12P1, ZSCAN5B, ZSCAN5C, ZSWIM5P2

Set: ALVEOLAR CELL TYPE II
